Organism: Homo sapiens
Source: Harmonizome dataset WikiPathways Pathways 2024
Set type: pathway
Association: protein-pathway associations from curated pathways
Measurement: association by literature curation

Genes (23):
- ADA (adenosine deaminase)
- ADSL (adenylosuccinate lyase)
- ADSS2 (adenylosuccinate synthase 2)
- AMPD1 (adenosine monophosphate deaminase 1)
- AOX1 (aldehyde oxidase 1)
- APRT (adenine phosphoribosyltransferase)
- ATIC (5-aminoimidazole-4-carboxamide ribonucleotide formyltransferase/IMP cyclohydrolase)
- DGUOK (deoxyguanosine kinase)
- GART (phosphoribosylglycinamide formyltransferase, phosphoribosylglycinamide synthetase, phosphoribosylaminoimidazole synthetase)
- GRM5 (glutamate metabotropic receptor 5)
- HPRT1 (hypoxanthine phosphoribosyltransferase 1)
- IMPDH1 (inosine monophosphate dehydrogenase 1)
- ITPA (inosine triphosphatase)
- MAT2A (methionine adenosyltransferase 2A)
- MOCOS (molybdenum cofactor sulfurase)
- PAICS (phosphoribosylaminoimidazole carboxylase and phosphoribosylaminoimidazolesuccinocarboxamide synthase)
- PFAS (phosphoribosylformylglycinamidine synthase)
- PNP (purine nucleoside phosphorylase)
- PPAT (phosphoribosyl pyrophosphate amidotransferase)
- PRPS1 (phosphoribosyl pyrophosphate synthetase 1)
- RRM2B (ribonucleotide reductase regulatory TP53 inducible subunit M2B)
- TPMT (thiopurine S-methyltransferase)
- XDH (xanthine dehydrogenase)

Gene set: Purine metabolism and related disorders
Link: https://www.wikipathways.org/pathways/WP4224.html
